Organism: Homo sapiens
Source: SMPDB, Enrichment Map gene sets

Genes (8):
- GNAQ (G protein subunit alpha q)
- GNB1 (G protein subunit beta 1)
- GNG2 (G protein subunit gamma 2)
- HRH1 (histamine receptor H1)
- ITPR1 (inositol 1,4,5-trisphosphate receptor type 1)
- NFKB1 (nuclear factor kappa B subunit 1)
- PLCB1 (phospholipase C beta 1)
- PRKCB (protein kinase C beta)

Pathway: Bepotastine H1-Antihistamine Action
Identifier: SMP0060058
